Organism: Homo sapiens
Source: Harmonizome dataset TargetScan Predicted Conserved microRNA Targets
Set type: microRNA
Association: target gene-microRNA associations predicted using conserved miRNA seed sequences
Measurement: association by computational motif search

Genes (295):
MBD1, RFT1, NFYA, PSMD11, SNX17, RBM14, SNX15, NAPA, PSRC1, ETNK2, TRIM29, ERF, APPBP2, UBFD1, SMG7, KCTD16, PAQR7, EPHA6, CYSLTR2, ATF3, ZC3H12A, RAB1B, DCTD, LRTOMT, CD248,
GPR137C, POGZ, FAM193B, BATF2, TXLNA, TBX21, EIF4E, NOTCH3, LMBR1L, TMEM101, PHKG2, ORC5, RAB24, ANKS3, CNNM4, MYO1E, NEDD8, CACNA1I, HPCAL4, OPA3, NUDT8, ARL6IP4, IFFO1, SNX21, ERMAP,
PMM1, TGM2, SLC39A13, TXLNG, LYPD3, NUDC, EDC3, PCDH1, SPEG, UNK, RIPOR2, KLHL18, CIB1, YIPF6, CC2D1A, PDE1B, DELE1, PLEKHG6, RRAD, XRRA1, ELK1, NCKAP5L, GUCD1, SCNN1G, ASIC4,
KAT2A, DAG1, GON4L, AGAP2, PLD3, ELMO2, PPP1R14B, VAX1, TRIM66, USF2, PPP1R11, XIRP1, CHRM1, TCEAL8, GRK2, CHRNA2, SMIM12, POR, CAB39, PDPK1, ITM2C, EDARADD, RAB36, GTPBP2, FBN1,
IP6K1, ITGA5, ZNF286A, FNDC5, ZNF286B, SIM2, SNX27, APC2, DRP2, TCTA, PODXL, PKIA, SLC25A14, TMOD2, F11R, TRAF1, UQCC1, SSH2, LENG8, AGO1, KCTD2, PLEKHM1, RAB4B, OLIG2, SOWAHA,
SPIRE2, FBXO41, EPB41L1, NPTXR, SLC4A8, PTGIR, LOXL3, POU2F3, ASPNAT, PARS2, SEMA5B, PSD2, CDIP1, NR1D1, CHTF8, PKM, NRF1, NCAPH2, ERLIN1, MED29, CDC42SE1, ACVR1B, TNFRSF12A, WIPF3, SDC3,
TRABD2B, TMEM8B, CCDC85C, IRF1, CD2BP2, MICOS10, IRF2BP2, HOXA3, EXOC7, DPF2, AR, LRRC8A, SLC25A44, ITPKC, SLC26A9, TIMP3, SCUBE3, IGLON5, AGPAT3, VAPA, APBA2, ZKSCAN1, ARID5B, RANBP10, DUSP2,
SPN, ARHGEF5, PLCB2, BLCAP, GALNT16, BACH2, XKR7, CPXM2, MATCAP1, SNX29, VAPB, ELOVL1, PDE4D, TRAF4, RGS14, TSHZ2, AHCYL2, ADRA1D, ECM1, TMEM231, MLEC, C1QTNF5, CFAP263, NKPD1, SLC1A4,
DRD2, TLN2, HIPK4, PAX4, CPLX2, BACE1, SPTLC2, C20orf202, SPTB, THRB, TEAD1, PRR3, CD320, CELF3, CAMK2A, GIGYF1, SRRM3, ADAMTS4, SYNGAP1, TJAP1, NGFR, SARM1, EFNA3, SRXN1, KMT2D,
FBXL20, WASF2, MAG, PLEKHA6, ARC, GAS7, MFRP, LGI3, ZBTB4, VPS13D, IGF2BP2, RELT, FLYWCH1, MPP2, ZBTB7C, PDGFRB, AMPD2, BAZ2A, HOXC11, PRKAB2, MAML1, BIK, TSC1, CORO7, BMF,
MOCS1, RBMS1, ANKRD52, ADARB2, ANKRD23, BSN, CCM2L, EFNB1, DCX, SYT2, TRAPPC14, JUNB, TMEM184B, MMP24, NACC2, TMEM121B, DNAAF9, GATAD2B, LOC100130705, SH3BP2, SHE, SNN, ZNF592, B3GNT7, EEIG1,
QKI, CUX1, SHISA7, SRRM4, FZD4, AKT2, NHSL3, METTL8, RIMS4, SLC43A2, KLF13, SLC24A4, NPTX1, FMNL3, LMX1B, BNC2, ZNF710, SLC6A17, SH3PXD2A, PITPNM3

Gene set: hsa-miR-4640-5p
Link: http://www.targetscan.org/cgi-bin/targetscan/vert_70/targetscan.cgi?mirg=hsa-miR-4640-5p
